Organism: Homo sapiens
Source: Harmonizome dataset GO Biological Process Annotations 2015
Set type: biological process

Genes (41):
SNCA, SNAI1, BMP2, PTK2B, ABCG1, DHCR7, LPCAT1, IL1B, FGF1, APOE, SCAP, REST, LHCGR, MAS1, ADCYAP1R1, NFKB1, BMP6, PTH1R, PLEK, TNF, SEC14L2, POU1F1, APOB, POR, WNT4,
P2RY1, GPER1, PRKAA1, IFNG, DKK3, HRH1, CYP27B1, BMP5, SNAI2, SREBF1, ACSL3, VDR, SOD1, GFI1, AKR1C3, PEX2

Gene set: regulation of alcohol biosynthetic process
Any process that modulates the frequency, rate or extent of alcohol biosynthetic process. (Gene Ontology, GO_1902930)
Link: http://amigo.geneontology.org/amigo/term/GO:1902930
